microRNA set: Transport of Mature mRNAs Derived from Intronless Transcripts
Species: Homo sapiens
Database: miEAA, miRPathDB Reactome mature

microRNAs (15):
hsa-miR-1-3p, hsa-miR-125b-5p, hsa-miR-193a-5p, hsa-miR-31-3p, hsa-miR-3161, hsa-miR-376a-2-5p, hsa-miR-423-3p, hsa-miR-4312, hsa-miR-4475, hsa-miR-5007-5p, hsa-miR-615-3p, hsa-miR-635, hsa-miR-6508-5p, hsa-miR-652-3p, hsa-miR-8067
